Organism: Escherichia coli K-12
Source: Gene Ontology annotations
Aspect: molecular function
Evidence codes: IEA electronic annotation

Genes annotated directly (1):
- gltL (glutamate/aspartate ABC transporter ATP binding subunit): enables, IEA

GO term: ATPase-coupled L-glutamate tranmembrane transporter activity
Enables the transfer of a solute or solutes from one side of a membrane to the other according to the reaction: L-glutamate(out) + ATP + H2O = L-glutamate(in) + ADP + phosphate + H+.
Identifier: GO:0102013
Parent terms: is a ATPase-coupled polar amino acid-transporter activity
